Organism: Xenopus tropicalis
Source: Gene Ontology annotations
Aspect: molecular function
Evidence codes: IBA biological aspect of ancestor; IEA electronic annotation

Genes annotated directly (3):
- itpr2: enables, IEA; IBA
- itpr3: enables, IEA; IBA
- itpr1: enables, IEA; IBA

Genes annotated directly: enables, IBA (6):
trpc1, trpc2, trpc3, trpc4, trpc5, trpc6

GO term: inositol 1,4,5 trisphosphate binding
Binding to inositol 1,4,5 trisphosphate.
Identifier: GO:0070679
Synonyms: InsP3 binding; IP3 binding
Parent terms: is a anion binding; is a alcohol binding
